Phenotype: long astral microtubules during mitotic anaphase A
Species: Schizosaccharomyces pombe
Database: PomBase single-locus phenotype annotations
Description: A physical cellular phenotype observed in the vegetative growth phase of the life cycle in which cells form astral microtubules that are longer than normal during anaphase A. Anaphase A is the stage of mitosis in which the kinetochore microtubules shorten as chromosomes move toward the spindle poles.
Identifier: FYPO:0004865
Synonyms: elongated astral microtubules during mitotic anaphase A; long astral microtubules during mitotic anaphase A during vegetative growth; long cytoplasmic astral microtubules during mitotic anaphase A
Parent terms: is a long astral microtubules

Genes whose perturbation gives this phenotype (1):
- gtb1 (gamma-tubulin): gtb1-Q10A (amino_acid_mutation, Not assayed or wild type, microscopy) PMID:18418055; gtb1-K5A (amino_acid_mutation, Not assayed or wild type, microscopy) PMID:18418055
